Disease: Stage II Colon Cancer AJCC v8
Species: Homo sapiens
Database: DisGeNET, all sources
UMLS: C4525119
Class: Neoplastic Process

Score below 0.1, mostly text-mined (48):
CDX2, CEACAM5, CEACAM3, CEACAM7, MRC1, PSG2, MIR21, KRAS, PIK3CA, AKT1, ALCAM, ASPH, BCL2, CD44, VCAN, ERBB2, FLT1, GUCY2C, IL1B, IL1RN, IL6, KCNQ1, MLH1, MMP2, MSH2,
MUC2, PEBP1, PIK3CB, PIK3CD, PIK3CG, PTGS2, RET, SOX9, SRY, STAT3, TYMS, VEGFA, AXIN2, MAP7, DKK1, CD274, RETREG1, IL22RA1, DDA1, MLKL, MACC1, MIR126, MIR215
